Organism: Mus musculus
Source: miEAA, miRPathDB GO Molecular function mature

microRNAs (1):
mmu-miR-133b-3p

microRNA set: polysaccharide binding
